Set: PMC10635949__F5
Species: Homo sapiens
Database: Harmonizome dataset PFOCR Pathway Figure Associations 2024
Description: Effect of BD exposure during adolescence on skeletal muscle metabolism and myokine secretion (Pathway Figure Optical Character Recognition, )
Study: PMC10635949
Link: https://pfocr.wikipathways.org/figures/PMC10635949__F5.html
Set type: pathway
Association: protein-pathway associations extracted from figures in published literature
Measurement: association by literature curation

Genes (8):
BDNF, FGF21, FOXO3, IRS1, LIF, MTOR, SPARC, ULK1
